Organism: Homo sapiens
Source: Probes & Drugs

Targets (15):
- ALDH1A1 (aldehyde dehydrogenase 1 family member A1): biochemical pActivity 4.4
- CYP1A2 (cytochrome P450 family 1 subfamily A member 2): biochemical pActivity 4.95
- CYP2C19 (cytochrome P450 family 2 subfamily C member 19): biochemical pActivity 4.8
- CYP2D6 (cytochrome P450 family 2 subfamily D member 6 (gene/pseudogene)): biochemical pActivity 6.6
- CYP3A4 (cytochrome P450 family 3 subfamily A member 4): biochemical pActivity 5.2
- FFP: biochemical pActivity 4.25
- KMT2A (lysine methyltransferase 2A): biochemical pActivity 4.4
- MEN1 (menin 1): biochemical pActivity 4.4
- MTOR (mechanistic target of rapamycin kinase): cellular pActivity 4.7
- OPRK1 (opioid receptor kappa 1): biochemical pActivity 8.44; cellular pActivity 8.34
- OPRM1 (opioid receptor mu 1): biochemical pActivity 5.86
- RORC (RAR related orphan receptor C): biochemical pActivity 5.25
- SIGMAR1 (sigma receptor chaperone 1): biochemical pActivity 6.23
- TP53 (tumor protein p53): biochemical pActivity 4.8
- TSHR (thyroid stimulating hormone receptor): biochemical pActivity 5.05

Compound: (-)-U-50488
